# regulation of tolerance induction

Organism: Canis lupus familiaris
Source: Gene Ontology annotations
Aspect: biological process
Evidence codes: IEA electronic annotation

Any process that modulates the frequency, rate, or extent of tolerance induction.

Genes annotated directly (1):
- HMGB1 (high mobility group box 1): involved in, IEA

Further genes annotated to more specific terms (6):
BTLA, FOXJ1, FOXP3, HAVCR2, IL2RA, PHLPP1

Identifier: GO:0002643
Parent terms: is a regulation of immune system process
Regulates: regulates tolerance induction
Child terms with annotated genes: positive regulation of tolerance induction (1); regulation of central tolerance induction (1); regulation of tolerance induction dependent upon immune response (2); regulation of B cell tolerance induction (1); regulation of T cell tolerance induction (4); regulation of lymphocyte anergy (2)
